# glycerol-3-phosphate dehydrogenase [NAD(P)+] activity

Organism: Saccharomyces cerevisiae S288C
Source: Gene Ontology annotations
Aspect: molecular function
Evidence codes: IBA biological aspect of ancestor; IMP mutant phenotype; RCA reviewed computational analysis

Catalysis of the reaction: sn-glycerol 3-phosphate + NAD(P)+ = glycerone phosphate + NAD(P)H + H+.

Genes annotated directly (2):
- GPD1 (glycerol-3-phosphate dehydrogenase (NAD(+)) GPD1): enables, IMP PMID:8196651; IBA; RCA (part of glycerol biosynthetic process; occurs in cytosol; has input hydron; has input glycerone phosphate(2-); has input NADH(2-)); RCA (part of phospholipid biosynthetic process; occurs in cytosol; has input hydron; has input glycerone phosphate(2-); has input NADH(2-)); 1 more
- GPD2 (glycerol-3-phosphate dehydrogenase (NAD(+)) GPD2): enables, IMP PMID:9171333; IBA; RCA (occurs in cytosol; has input hydron; has input glycerone phosphate(2-); has input NADH(2-); has output NAD(1-)); RCA (part of phospholipid biosynthetic process; occurs in cytosol; has input hydron; has input glycerone phosphate(2-); has input NADH(2-)); 1 more

Identifier: GO:0047952
Synonyms: glycerol phosphate dehydrogenase (nicotinamide adenine dinucleotide (phosphate)) activity; glycerol-3-phosphate dehydrogenase (NAD(P)+) activity
Parent terms: is a oxidoreductase activity, acting on the CH-OH group of donors, NAD or NADP as acceptor
Child terms with annotated genes: glycerol-3-phosphate dehydrogenase (NAD+) activity (2)
